entorhinal cortex
Mus musculus, Enrichr library Allen Brain Atlas

Set type: genes expressed above or below the brain average in a brain structure
Resource: http://www.brain-map.org/

Up-regulated or higher (301):
A1cf, Aacs, Aasdh, Abca8b, Dcc, Adam7, Adcy6, Adcy8, Adgra3, Adgrg2, Afdn, Ager, Aipl1, Akirin1, Aldh18a1, Aldh1l2, Angpt1, Anxa7, Arfgap3, Arid4b, Arl11, Asgr1, Astl, Atg10, Atp10a,
Avpr2, Barx2, Bend7, Birc7, Bmal2, Bmp4, Bnip1, Bnip3l, Btla, C16ORF92, C16ORF96, C17ORF58, C1ORF115, C1ORF116, C1ORF64, C4ORF26, C4ORF33, CALML5, Casp4, Cavin2, Cbln4, Cbx3, Cby3, Ccdc146, Ccdc148,
Ccdc39, Ccl5, Ccn2, Cd2bp2, Cd300lb, Cd300lf, Cd44, Cdc25b, Cdca2, Cdh2, Cdh20, Cdrt4, Cenph, Cfap52, Chek1, Chrd, Ckap2, Cldn1, Cldn9, Cmbl, Cnga2, Cobll1, Cpsf4, Cpt1c, Ctdp1,
Ctsg, Cxxc4, Cyp1a1, Cyp8b1, Dbt, Dcbld2, Ddx51, Dmwd, Dnajb12, Dr1, Dsc3, Dsg2, Dusp4, Dzip3, Edar, Eeig1, Efl1, Entr1, Epha3, Eps8l3, Ercc4, Ess2, Ets1, Exosc6, Exph5,
Fam124a, Fam149b, Fancg, Fbf1, Fbxl6, Fem1a, Fgf2, Fgr, Fn1, Fsd1l, Fsd2, Ftsj3, Fyb2, Gabpb2, Gcc2, Gdf5, Gimap4, Glis1, Gmip, Gosr1, Gpr61, Grm2, Grpr, Gstm2, Gtf2h4,
H13, Hc, Hic1, Hnrnpul2, Hoxc11, Hoxc13, Hsd17b6, Hsd3b1, Hsh2d, Htr1a, Htr4, Il1rapl2, Il2rg, Irgc, Itga2b, Jag2, Kctd14, KIAA0101, Kif27, Letm2, Lhfpl1, Lhx2, Lima1, Llgl2, Lrfn4,
Lrwd1, Ltbp2, Luzp2, Lysmd4, Maco1, Mapk14, Mapk7, Mdc1, Mdfic, Mdp1, Hgf, Metrnl, Mindy4, Mmadhc, Mmp3, Mob1a, Mstn, Mucl3, Myct1, Myo3b, Myo9b, Myocd, Nfatc4, Nol10, Nppc,
Nr4a2, Ntf3, Ntsr1, Nudt14, Ocrl, P2ry6, Pak2, Pakap, Pard3b, Parp14, Pcdhb14, Pde11a, Pias4, Pigw, PIH1D3, Pik3ap1, Pim2, Plch1, Plin2, Plxdc2, Ccn3, Podnl1, Polq, Polr2c, Pou2af3,
Ppp1r15b, Ppp4r3b, Ppp6c, Prdm10, Prkcz, Prlhr, Prpf38a, Prpf39, Prr23a1, Ptcra, Ptges3l, Pth2r, Ptpn6, Ptprg, Ptrh2, Ptx3, Pxmp2, Rab43, Rcvrn, Rgs3, Rhbdf1, Rnft2, Ros1, Rph3al, Rpl3l,
Rspo2, Rxfp1, Rxrb, Samd4b, Sec16a, Sec22a, Sema3c, Senp8, Siglece, Siglecg, Six1, Slamf1, Slc17a4, Slc26a2, Slc35a4, Slc38a7, Slc52a2, Slc9a4, Snx5, Sox6, Sp7, Spink5, Spry1, Srms, Srp14,
Ssh1, Sstr1, Strc, Stx11, Tbc1d19, Tbl1x, TCTE3, Tek, Tgfb3, Thra, Timm8b, Tmc6, Tmem154, Tmem177, Tmem245, Tmem247, Tmem38a, Tmem44, Topors, Trarg1, Trim56, Trpc5, Trps1, Trpv6, Tspan32,
Tut1, Twist2, Ube2q1, Ubiad1, Ubl4b, Uimc1, Usp10, Usp13, Usp53, Utp14a, Vamp4, Vsig8, Washc3, Wdr18, Wdsub1, Wwtr1, Xcl1, Xrcc6, Yme1l1, Ypel1, Zbtb10, Zc3h14, Zfp64, Zhx3, ZNF449,
ZNF648

Down-regulated or lower (300):
Abca2, Abhd4, Acbd3, Actr5, Acyp2, Adamts10, Adamts5, Adcyap1, Adgre5, Aldh1l1, Amtn, Amy2b, Ankfn1, Antkmt, Apeh, Arhgap36, Arhgef1, Arhgef40, Arl2bp, Arrdc5, Asb1, Asb9, Atp1b3, Atp5pb, Auh,
Avil, B3galt5, Banf1, Bbc3, Bcl2, Bcl2l1, Bpnt2, C11ORF65, C14ORF119, C14ORF166, C16ORF52, C17ORF99, C20ORF196, C3ORF20, C6ORF118, C9ORF135, Cab39, Cacna1c, Ccl11, Ccndbp1, Cd248, Cd82, Cdc37l1, Cdkn3, Cep43,
Cfh, Chat, Chrna3, Clcf1, Clec14a, Clic4, Col11a1, Col15a1, Cpsf1, Cpt1a, Csrp1, Gip, Ctrl, Cyp27a1, Dbndd2, Dclre1b, Dcp1b, Ddc, Ddr1, Ddx19b, Dek, Dhrs13, Dlat, Dlec1, Dnajc5b,
Dnmt3b, Drd2, Dtd1, Dync1h1, Dynlt2b, Efhc2, Egr4, Enpp4, Ermp1, Exoc3l2, FAM127A, Fam169a, Fam3b, Fastkd3, Fbxo3, Fchsd1, Fhip2a, Fign, Fkbp9, Flt1, Foxd4, Foxj1, Frs3, Fxyd4, Gabrg1,
Gadd45b, Gale, Gk2, Glb1l, Glp1r, Glra1, Gmnn, Gnb3, Gng3, Golgb1, Gp2, Gpat3, Gpx1, Grip2, Gsx1, H2bc4, H3c8, Hadha, Hadhb, Hapln2, Idh2, Ier3ip1, Il1b, Immt, Iqcj,
Isl1, Itgal, Itgb1, Itm2a, Jak3, Kcne3, Kcnk16, Kctd10, Klf15, Klf7, Klk6, Krtdap, Lims2, Lin7c, Lingo4, Lipa, Lonp2, Lpin1, Lrp2bp, Lrrc20, Lrrtm2, Lsamp, Ltbp3, Lzic, Map6d1,
Marchf3, Marchf8, Mark4, Mmel1, Mmgt1, Mmp7, Mobp, Mrps15, Msi1, Mst1, Musk, Myl12b, Myo1d, Ndufa1, Nefl, Neu4, Ninj2, Nog, Nova1, Nphs1, Nrip2, Nt5c3, Oasl2, Odad1, Or13g1,
Or2ag1, Or52h1, Or5ar1, Or6f1, Ormdl1, Osbpl9, Ostc, Otp, Padi2, Pappa, Pappa2, Parvb, Pbx3, Pcdh11x, Pcdhb2, Pdhb, Pdyn, Per3, Pfdn5, Pfn3, Phactr3, Phactr4, Phb2, Pink1, Pkn2,
Pknox1, Plaat1, Plcb4, Plcd4, Pld5, Plekhh2, Plin4, Plod1, Plp2, Pnma3, Pnp, Ppp1r27, Ppp4r1, Pramel13, Prc1, Prom1, Prpsap2, Psat1, Psmg2, Pstpip2, Ptx4, Rab11a, Rab13, Rab31, Rarres2,
Rasl11a, Rassf8, Rbm27, Rcan2, Recql5, REG1B, Ric8b, Rnd2, Rpl14, Rrm2b, Rspo1, Rtl3, Sat1, Scg2, Scrn2, Scrt2, Septin4, Shox2, Sigirr, SIGLEC8, Slc17a6, Slc1a7, Slc25a13, Slc27a4, Slc35a3,
Slc4a9, Slc5a8, Slc5a9, Slc7a10, Slc8a3, Snrnp48, Spag7, Spesp1, Stoml2, Sufu, Sv2c, Tbx2, Tchp, Tcp11x2, Teddm1a, Tmbim1, Tmc7, Tmco1, Tmem39a, Tmem47, Tmx3, Tpcn2, Tpo, Trmu, Trnt1,
Tspan7, Tsr2, Ttc39a, Ttyh2, Txndc8, Ube2z, Ubxn2a, Uck2, Ufc1, Uqcrc2, Usp39, Uts2, Vat1, Vwf, Wdfy4, Zfhx3, Zfhx4, Zfp276, Zfp579, Zmym5, ZNF205, Znrf4, Zscan12, Zswim5, Zyg11a
